# hsa-miR-564

Organism: Homo sapiens
Source: Harmonizome dataset TargetScan Predicted Conserved microRNA Targets
Set type: microRNA
Association: target gene-microRNA associations predicted using conserved miRNA seed sequences
Measurement: association by computational motif search

microRNA 564. microRNAs (miRNAs) are short (20-24 nt) non-coding RNAs that are involved in post-transcriptional regulation of gene expression in multicellular organisms by affecting both the stability and translation of mRNAs. miRNAs are transcribed by RNA polymerase II as part of capped and polyadenylated primary transcripts (pri-miRNAs) that can be either protein-coding or non-coding. The primary transcript is cleaved by the Drosha ribonuclease III enzyme to produce an approximately 70-nt stem-loop precursor miRNA (pre-miRNA), which is further cleaved by the cytoplasmic Dicer ribonuclease to generate the mature miRNA and antisense miRNA star (miRNA*) products. The mature miRNA is incorporated into a RNA-induced silencing complex (RISC), which recognizes target mRNAs through imperfect base pairing with the miRNA and most commonly results in translational inhibition or destabilization of the target mRNA. The RefSeq represents the predicted microRNA stem-loop. [provided by RefSeq, Sep 2009] (NCBI Entrez Gene Database, 693149)

Genes (25):
ZIC3, SIK3, CNBP, MXD4, ZIC2, TMEM63C, CDK16, NLGN2, CORO2A, PTPRU, GYS1, GNAI2, PLXNA4, FAM53B, E2F3, DNAAF9, CDH11, DAGLA, SRF, DEXI, PPFIA3, TTYH3, AKT2, MAFG, SLC22A23

Link: http://www.targetscan.org/cgi-bin/targetscan/vert_70/targetscan.cgi?mirg=hsa-miR-564
